Test 191218 Supernatant
Homo sapiens, Enrichr library Enrichr Users Contributed Lists 2020

Set type: gene lists contributed by users
Resource: https://maayanlab.cloud/Enrichr

Genes (312):
H4C8, FN1, CALU, APOA1, CCN2, RAB7A, IGHV3-53, CLTC, C1S, RCN3, CP, RPL7A, IGKV3OR2-268, NT5E, LDHB, HSD17B4, IGKV3-7, PLOD2, F2, IGHA1, PGM1, IGKC, TGFB1, COL3A1, H4C12,
FGB, GC, RPS11, IGHV3-30-5, EEF1A1, H4C5, RPS2, SRC, RPL4, ERO1A, ALDH1B1, AGRN, ALB, RPN1, LRP1, SERPING1, C1QB, H4C11, RPS25, IGHV3-64, PLOD1, HSPA5, CD5L, EIF5A, PLEK,
EEF2, GSN, IGHV3-20, HBD, PGAM1, RPSA, KRT2, EEF1D, RAB1C, RPL18, HSP90AA1, APOD, RPL14, HSP90B2P, EIF5AL1, CFH, C1QC, IGKV3-15, SERPIND1, PON1, TF, HSPD1, DPP4, DBNL, DDOST,
HNRNPH1, RRBP1, AHSG, FBN1, RAB6D, P4HA2, IGHG3, HNRNPA1L2, PXDN, IGHV3-13, RAB1B, COX4I1, F13A1, RPN2, NAP1L1, VCP, APOC2, IGKV3-20, F9, RPL13, C4B_2, GLUD1, YWHAE, APCS, THY1,
MMP2, CD44, IGHV3-33, RPL27A, KNG1, RPS6, FGA, F10, ITIH2, CFL1, C6, C8B, APOL2, ARF3, IGHV3-64D, CFHR2, IGKV3-11, MYH9, RAB6A, RPS3A, COL5A1, P4HB, ARF4, CFB, P3H1,
THBS1, MDH2, PRDX1, IGLL5, GSTO1, PDIA5, LGALS1, LOXL2, CFHR1, TTR, C9, H4C13, APOH, IGLL1, CYB5R3, EEF1A1P5, ACADVL, SHMT2, HNRNPA1L3, H4C3, MYOF, CKAP4, CALR, APOE, C4A,
APOA4, RPS3, KRAS, LTBP1, C4BPA, SERPINA1, MMP1, TNC, C1R, MDH1, APOL1, H4C16, HADHA, NME1, ANXA2P2, ITIH4, IGHV3-30-3, YWHAB, RPS15A, CCN1, IGFBP3, TUFM, GSTP1, GLUD2, AEBP1,
IGHG4, HSPA8, EIF4A1, HNRNPU, IGKV3D-11, VCAN, TGFBI, HBA1, H4C6, H4C9, ANXA1, PPIB, HNRNPA1, HPX, ILK, ACLY, H4C1, IGKV3D-15, STT3A, IGHV3OR16-8, IGKV3D-7, HSP90B1, H4C4, IGHV3-23, HBB,
PIP4K2A, RPL6, BSG, VDAC1, HBA2, GANAB, HSPA1B, IGHM, APOB, PLG, HSPA9, SERPINH1, C5, IGHV3OR16-10, G6PD, FLNA, CLU, RPS5, C4B, H4C15, HABP2, APOC3, FGG, IGHV3-43, HSPG2,
UBA1, RACK1, IGKV3D-20, PDCD6IP, H2BC13, IGHV3-74, KRT10, HK1, ASPH, MGST1, ITIH1, ERP44, IGHV3-21, HSP90AA4P, LMAN1, PGAM4, PPP1CA, IGHV3-9, SND1, MYLK, RPL23, LDHA, ALDOA, FASN, RPL36,
COL1A1, HSP90AB3P, PKM, H4C14, F11, HNRNPK, PRDX6, PCOLCE, HSP90AB1, COL1A2, ANXA2, AMBP, P4HA1, KRT1, UGDH, OAT, RPL7, RPS8, SERPINC1, RAB14, RPS4X, IGHV3-66, ITGB1, C8A, RPL17,
APOA2, IGHG1, IGHG2, GNAS, COL11A1, EEF1G, KPNB1, ENO1, INHBA, A2M, RBP4, UBB, RAB6C, RPL18A, STOML2, PPIA, YWHAH, DPYSL2, C3, PDIA6, ATP5PO, RAN, IGHV3-30, GAPDH, PGK1,
RPS9, PDGFRB, ATP5F1A, H4C2, APP, ATP5F1B, IGHA2, MMP14, MFGE8, RPSA2, ANPEP, APOC1
